Organism: Rattus norvegicus
Source: Rat Genome Database, Mammalian Phenotype annotations

Genes whose perturbation gives this phenotype (1):
- Cntf (ciliary neurotrophic factor): PMID:12040055

Further genes annotated to more specific terms (121):
Gad1, Crhr1, Htr1b, Npy, Prlhr, C3, Kdr, Adgrl3, Lamp2, Atm, Drd1, Cckar, Mc4r, Bscl2, Cplx1, Insr, Faah, Bace1, Dpp4, Arsb, Shank2, Mir500, Nlgn3, Fgf2, Chrna7,
Scn9a, Htt, Fmr1, Tubb4a, Wwox, Sv2a, Crhr2, Ccr3, Kcnn2, Ghrhr, Ahr, Slc6a4, Trpc4, Lgi1, Gria2, Myo7a, Aldh1a1, Kcnq1, F2r, Atp2b3, Nrg1, Oprl1, Arrb2, Lepr, Ctns,
Atrn, Cntnap2, Chrna5, Cacna1f, Mkx, Cyp2d4, Adcy3, Nrxn1, Grm2, Ar, Rnaset2, Pink1, Plcb1, Prkar1b, Trpa1, Gabra6, Cacna1e, Gpr162, Nkx3-1, Aldh2, Rbm20, Plp1, Mecp2, Rin1, Nr3c1,
Npy2r, Scn1a, Galt, Grin2b, Fcgr1a, Ngly1, Sod3, Pmch, Grk6, Bmal1, Ano3, Myo5a, Reln, Hcn1, Comt, Ghsr, Otos, Kit, Cacna1a, Nr4a1, Nmb, Drd2, Pax6, Tph2, Grin2a,
Gla, Slc9a6, Twf1, Eml1, Cdh13, Kcna1, Crebbp, Park7, Glp1r, Cacna1c, Krtcap3, Prkcz, Pnoc, Arc, Dmd, Bdnf, Aph1b, Lig1, Ube3a, Camk2d, Gnal

Phenotype: behavior/neurological phenotype
the observable actions or reactions of mammalian organisms that are manifested through development and lifespan
Identifier: MP:0005386
Synonyms: behaviour/neurological phenotype
Parent terms: is a mammalian phenotype
Child terms with annotated genes: abnormal behavior (121)
